Organism: Homo sapiens
Source: Harmonizome dataset InterPro Predicted Protein Domain Annotations
Set type: protein domain
Association: protein-protein domain associations by sequence similarity to domain signatures
Measurement: association by computational motif search

Genes (8):
- CSDC2 (cold shock domain containing C2)
- CARHSP1 (calcium regulated heat stable protein 1)
- YBX1 (Y-box binding protein 1)
- LIN28B (lin-28 RNA binding posttranscriptional regulator B)
- LIN28A (lin-28 RNA binding posttranscriptional regulator A)
- YBX2 (Y-box binding protein 2)
- YBX3 (Y-box binding protein 3)
- CSDE1 (cold shock domain containing E1)

Gene set: Cold shock protein
Link: https://www.ebi.ac.uk/interpro/entry/IPR011129
